Entorhinal area, medial part, dorsal zone
Mus musculus (genes given as human orthologs), Harmonizome dataset Allen Brain Atlas Adult Mouse Brain Tissue Gene Expression Profiles

Set type: tissue
Association: gene-tissue associations by differential expression of gene across tissues
Measurement: gene expression by in situ hybridization

High expression (525):
CPE, CD44, PDE4A, DPPA2, IDH3A, IL1RAPL2, HMCES, TLE3, GRM2, ANXA7, TMEM255B, TCEAL6, STAG1, PPP4R3B, DCC, ACOT1, MAP2K4, SLC25A36, NDEL1, CEP170B, GALNT18, TRPV6, RSPO2, MDFIC, CDC25B,
METRNL, LHX2, CDH2, PIM2, COPZ2, GORASP1, CPT1C, DSC3, PRLHR, TAF9, EPHA5, TMEM44, GJB2, PSMD2, PPP1R3B, MDP1, XPOT, TMEM38A, DIS3L2, MYL6, PLCH1, SCN2A, HSD17B6, MUS81, ROGDI,
ARSB, ATP5IF1, SBDS, TOPORS, SLC8A1, EPHA3, ERGIC1, AFDN, RARG, MUCL3, PLXDC2, PGAM5, SAMD7, COA5, HTR1A, HS6ST3, GMIP, SATB1, ASGR1, CDC37, MRPL55, IRX6, MYCT1, BNIP3L, LLGL2,
FERD3L, TRPC5, C1orf116, EXOC3L1, MACO1, NR4A2, PIGW, SFXN3, LIMA1, CDRT4, BRD9, TENM4, TRPS1, PTH2R, SUPT5H, MVP, FBXL5, HOOK2, IGFBPL1, PSMD3, ARL8A, RXFP1, FEM1A, KLF5, ANAPC16,
MAN2B1, FETUB, SLC35A1, EIF2AK4, ENOPH1, TCF4, ATP10A, FBF1, CCDC148, LMBRD1, UBIAD1, ZNF236, ABCA8, VMO1, RBFOX2, UIMC1, PODNL1, CD2BP2, GTF3C1, GNPDA1, TAFA2, FDX1, RGS18, BNIP1, CENPT,
ADGRA3, LARS1, RPH3AL, P4HB, UBE2Q1, CTSG, RXRB, NLGN2, OLA1, MEGF8, FOXD3, BCLAF1, CCNY, BMAL2, TIMM8B, ARID4B, API5, PTPRN2, ZAR1, CNEP1R1, MYOCD, ILF2, MED30, FNDC3A, CNTNAP3,
POLA2, PLA2G15, GAPDHS, CFAP52, GPR61, AGBL4, TIPE3, EDAR, PPP2CA, SELENOT, GTF2F1, SEC16A, PXMP2, COBLL1, ADGRG2, ABCA6, GEMIN8, AFG3L2, PAF1, LARP1, L3MBTL3, MYH11, SLC1A2, PHYHIP, USP10,
PBX2, ACTR1B, ENY2, CHRD, SLC52A2, ADCY8, CEMIP, SRP14, TCEAL5, DENND4A, BOP1, ST3GAL1, LRRC56, TVP23B, GMPR2, FYB2, PLCXD3, MTFP1, PTPRK, CSRNP2, THOC3, IFT38, FIMP1, BMP4, CDH20,
YJU2, CBY3, GPD2, NOTUM, SLC10A7, CREB3, NUCKS1, PRKRIP1, RNF10, PRPF38A, SPRY1, ZNF648, H2AC25, HHIPL2, NFKBID, WDSUB1, FXYD7, RTF2, PXDN, ARL6IP5, A1CF, SH3BP2, PTCRA, PPP2CB, SLC6A7,
HCAR1, MACROD2, PPP1R15B, DDX42, TIMM17B, CHMP1A, PCK2, TRIM23, ATAD1, ARFGAP3, SNX5, SLC25A44, TMEFF1, NECAB1, LHFPL1, PGGT1B, NAA15, SLC17A5, HIGD2A, TSPAN13, ARL11, EXOSC6, POLR2C, MED24, GSK3B,
MPDU1, OTOL1, NLRP6, LUC7L3, SLC26A4, SNRNP27, CPNE6, CEACAM1, RNF207, SIGLEC10, CDH10, SEC22A, USH1C, CHEK1, CKAP2, SUGCT, DRP2, VTA1, DPM2, GABRA5, NUB1, ZDHHC5, ATG10, TNPO3, ANGPT1,
NOAZFP, C6orf141, SLC4A10, RBM15B, PCF11, TEX264, C12orf57, WARS1, NAA20, C11orf58, MZB1, NXNL1, PSPH, VPS26A, GINS3, RASAL1, CNBD2, DIO3, OXR1, SLC3A2, SIRT3, NT5M, BCL2L2, TPD52, DR1,
SKAP2, SLC31A2, EMC2, MRPL57, PTRH2, TPPP, CBLN4, POU2AF3, TEX13A, CYP8B1, MTMR9, MAPK14, ANKK1, DPCD, MRPS31, TP53I11, SAA1, EFTUD2, HOXD1, PSMD11, LNX2, KIF15, ZFP64, CLCN2, SIKE1,
FBXL6, NTSR1, XRCC6, LRRTM1, SLC25A16, CCDC146, HSD17B10, TBCE, BMP3, ZNF239, EIF3G, KIF23, PTX3, PODN, LRRD1, LTF, UCHL5, UBXN2B, PAICS, CASP7, DCAF7, RGS3, SLAMF6, RUSC2, EFR3A,
PCDHB5, SPTBN4, EXPH5, GSG1L, RPUSD1, RUBCN, SOBP, XPO7, WDR18, CBLN3, ZER1, PPM1L, IPO11, GYPC, TMEM177, UBE2L6, RBFA, EMC4, GOSR1, OSBPL10, ALDH1L2, SPRR1A, ZNF593, UNC13B, RSL24D1,
SLC16A12, CCNB3, TGFBRAP1, DSN1, NACC1, HP1BP3, TNNT3, ATP5F1D, NEUROD6, ANKZF1, NCEH1, COMMD4, HSH2D, FAM241B, CCN3, IL2RB, NEIL3, TOB1, ESS2, YME1L1, NUP62, HOXB3, WFDC1, GPCPD1, CLEC4F,
CMBL, SINHCAF, MPP2, FAM149B1, TBC1D24, NEDD8, DOK5, PJA2, PRNP, PGM2, TMEM98, CNRIP1, CD300LF, CSF3R, TMC6, RNFT2, NCOA2, RNF185, CLDN6, ALAS1, GAL3ST3, ARFIP2, TMEM245, PGM2L1, DNASE2B,
IL27, GAB3, QPCT, TRAPPC6B, CLDN1, RITA1, ZNF366, TPM3, DNAH5, BARX2, NOL10, KIFAP3, MPV17, NFATC4, KRI1, RCSD1, CBX3, TRIM3, USP15, RNASE12, ADGRF2P, PRKCZ, SLAMF1, UNCX, DCT,
DDX54, LAMA3, SH3BP1, FLJ22184, AMBN, LRWD1, ARF1, SNX12, TMEM121B, PHF10, POMK, YPEL1, EIF3H, ZC3H14, RIPOR2, IRAK4, CNTD1, YKT6, ABCB7, TRIB2, C8orf34, WFS1, POLR1E, NFU1, CCNG1,
MICU2, KAT14, FBXL3, PCTP, HPS4, GCC2, MTBP, CAMK1, ZDHHC7, TBC1D7, SPC24, CPA6, FANCG, FLRT3, TMEM247, SEC14L3, NPPC, SLC34A3, EEIG1, PCDHB12, PIK3R5, LACTB, BIK, TXNDC15, PACS1,
IL16, TMEM144, WDR13, FBXL21P, DBT, ADNP2, CCDC59, KPNA3, SPTLC1, DIABLO, FSTL3, ADORA1, MAFF, DLGAP4, SERTM1, SLC38A7, ZNF319, IFT22, SERPINI1, SHTN1, MRPL37, DAB2IP, APLN, DHDH, PSMA5

Low expression (648):
MRPS5, UTS2, TAFA4, TXNDC8, DYNLT2B, CACNA1C, SRPK3, ERICH1, PLIN3, GIP, EFHC2, PPP1R27, KLF1, DIAPH3, ZSCAN10, SLC30A10, NRIP2, MUSK, JAK3, C6orf163, SAT1, MOSMO, ZPBP, FRS3, UPK3BL1,
ITGAV, ENPP4, PM20D2, ANKFN1, CHRNA3, TEX46, OR6F1, KANK3, PRC1, BCL2L1, RSPO1, RRM2B, CCL11, MMEL1, TRMU, CCDC110, PARN, FAM151B, OR2AG1, NPHS1, LOC100132146, OR13G1, SPTSSA, PARP12, GML,
ZSWIM5, NOXRED1, PRCC, TRNT1, C14orf119, ATRAID, CCR6, C11orf65, ITGA9, SCG2, FHIP2A, ASB1, OR2B11, ZSCAN12, PPY, ADGB, ZNF205, ARHGEF1, PLOD1, CD14, GABRR1, ZYG11A, NAV1, PKNOX1, NOG,
SUFU, SLC35F2, ARRDC5, BMX, GPR183, DYNC1H1, SLC1A7, USP39, TPMT, TEDDM1, PDE7A, RUSF1, ZNF276, PADI2, SLC35A3, TMOD1, ISCU, GLYAT, UBE2O, NANOS1, SIGLEC8, ZNF385A, ZNRF4, SNX29, SPAG7,
PLA2G1B, TDRD1, DDX19B, PAIP2, CEP164, RASL11A, HAPLN2, DNAH1, PPP4R1, HNRNPR, SLC35F4, ACRV1, EIF4G1, TJP3, MYRF, RNF152, ITPKB, DCLRE1B, BICRA, TCHP, KPNA7, RASSF8, ERMP1, PSMG2, TBX2,
RPL24, DRAXIN, EN1, SPESP1, FBXO24, LRRC3C, GLB1L, RIC8B, CACUL1, WDFY4, CPSF1, SMAD9, SKP1, PLEKHH2, PKN2, TPRG1L, MAPT, MYH10, RHOB, FGF8, SNRNP48, PHF2, LYPD5, PLD5, PDHB,
TEX56P, TJP1, FAM169A, MESD, RBM5, PIK3CG, RECQL5, TCP11X2, GPAT3, ACYP2, TSR2, SHANK2, GOLGB1, MRPL1, RPL13A, POSTN, NDC80, PPM1N, HADHA, SLC29A2, INKA1, SAR1B, CASR, LRCOL1, UQCRC2,
KIZ, CLEC14A, MAB21L4, ARHGAP21, LMF1, STAG2, RAB8A, PARVB, LOC100505767, OASL, PPP1R3F, PGK1, ADAMTS10, SRSF1, MRPL19, GEM, LONP2, VWF, MAPK15, FTMT, LINGO4, MST1, PER3, NENF, GMNN,
CLCF1, LPIN1, KAT2B, TMEM250, RGCC, DSCAM, FAM234B, KCNE3, TMEM231, PFDN5, ZFHX3, LRP2BP, TMF1, MYL12B, CENPP, GLP1R, ADAMTS1, RACK1, NUP210L, PNN, TMX3, RPL14, CALCRL, DNAI7, TMEM196,
DAZAP2, FST, ZNF23, MRPS15, PAPSS1, B4GALNT2, MSANTD3, BMF, SLC4A9, PON3, CAT, TSSK4, SEC61A1, DTD1, PHACTR3, CAPN5, TSPAN7, RTL8C, SPEM1, DRD2, RAB11A, PRDX5, CD82, SCRT2, FRYL,
DNAJC5B, MTOR, TPCN2, GSTCD, THADA, ZBTB12, DDC, NDUFAF8, SRP72, SPATA33, UBE2Z, ATP5PB, GABRG1, PLCD4, COX19, OSBPL5, RTRAF, ZNF454, NRG3, RIT1, IL4I1, NHLRC2, SLC25A25, PTX4, LOC100129924,
CRYGD, SIGIRR, PITX1, COL11A1, SLC25A34, HFM1, GEN1, POLA1, PTBP2, ALMS1, VMP1, EVX1, TM2D2, PLAAT1, SHLD2, ATP11C, STOML2, THNSL1, IL40, FKBP9, PHB1, PHACTR4, SRR, DNMT3B, RIIAD1,
USP6NL, ADAMTS3, PLIN4, BEGAIN, SCRN2, NUP93, AKAP7, UBR3, CHORDC1, IGBP1, ITGB1, WDR35, FGGY, SPATS1, ZNF726, RAG2, TOM1L2, BANK1, GP2, PCGF6, BBC3, OR7A17, WDR38, TRPM7, SHOC1,
UVSSA, SRD5A2, SLC5A12, KLHL29, SCN10A, F11, CFAP95, LIN7C, STX2, ZFHX4, GRIK4, CFAP126, OR6S1, FAM3B, ADAM32, CLPTM1, SIPA1L2, PRPSAP2, PLP2, NFYC, KCND1, PIKFYVE, SNUPN, ACTR1A, FKBP15,
AP2A1, GNB3, KANK1, NFATC1, VPS4B, TOP2A, SSRP1, PNMA3, PRSS21, BCL2, NOL7, DNAH12, ZDHHC22, HGS, MAP6D1, BPNT2, ASB9, FCAMR, RPL4, PAPLN, CHD4, PTTG1IP, IL1B, NLRC5, LRRC20,
C4orf36, PFN3, HEPACAM2, ZNF558, C6orf118, MYO1D, TLCD2, MYOM2, CPSF2, NPEPL1, PRRC2C, NFATC2, PGRMC2, DRD5, MARCHF8, CDCA8, RNMT, COL11A2, IGSF5, COA8, SHOX2, DLEC1, IFT54, LY75, TBK1,
ABHD4, NUP153, RAB13, KLHL32, PROM1, ZC3H11D, SLC30A9, FAM114A2, SLC10A5, EPPIN, BEST1, NPAS4, RPL8, CHPF, SNX14, ANGPTL6, FASTKD3, CCDC185, DHRS13, GK2, GREB1, TIFA, RCAN2, FCGR2A, GNG3,
MYO18A, TLL2, HSPA5, NRG2, ZNF605, AKNA, HUWE1, BTBD1, SALL4, SCAPER, ZNF3, PTGDR2, KLF7, CTNNAL1, MAP7, PRLR, FAM209B, ADAMTS5, CLK1, HMX1, AFAP1L1, GPR75, DYNC2I1, MMP7, RDH16,
MEIOB, DCP1B, FOXJ1, PIK3R4, NEURL3, BOLL, PGPEP1L, C1QL4, TUBGCP3, KLK6, PRIM1, PMEL, ADAMTSL4, TRAPPC11, RSPH4A, UFC1, TKT, ABCD3, EPAS1, CCNDBP1, ITGAL, CYTH2, PLEKHG4, GPHB5, CNTRL,
MIEF2, OSTC, ARL3, TEDC1, TM7SF2, TMBIM1, LIPH, GALNT15, STRA13, ERG, RND2, ADGRF4, ZFP30, KMT5A, UCK2, MRFAP1, PUF60, TRIP4, MED28, SYK, SOS2, RAB31, ZNF516, CLDN12, ATP1B3,
TOMM20, VAC14, CELSR3, MITF, SEC24C, LCN9, BIRC3, RAB21, PHEX, EIF2AK2, ANO10, SV2A, PDCD6IP, RUFY2, FAM228A, AGO2, RORC, CDR2, MRGPRX2, ZSWIM9, CCDC47, BBS5, IFI35, ELOVL4, FAU,
PEX6, CAV3, TAF15, TATDN3, GPX1, CIB3, RAB5A, MEI4, TOP1MT, ANTKMT, PPFIBP1, FGF18, GNAI3, UBXN2A, GPRIN2, GPX2, ARHGAP36, NFKB2, CLOCK, IFNB1, CDHR3, SNX3, ZNF692, PPP2R2C, EMC8,
EBP, MYRFL, CHAT, TIMM29, SMG7, IQCJ, PPT2, SOX10, H2BC4, CDIN1, IST1, DERL3, GTF2IRD1, ODAM, DCST1, SEPTIN4, NT5C1A, RNF103, PRDX4, MECOM, H3C8, OSER1, RGS5, PDYN, TMEM52,
TRIP6, NHERF2, RNF133, LRATD2, ZNF507, SERINC5, ZNF462, RAB3GAP2, PXYLP1, DNAI2, SARS1, TGDS, TMEM67, VWA8, NOVA1, CST8, MRAP2, OSTM1, LSAMP, FCHSD1, SLC24A5, ATXN2, IDH2, C17orf67, KAT7,
SLC5A9, CRELD2, EYA3, MOK, ADHFE1, ATPAF2, TM9SF4, NR2C2AP, PDCD2L, GABRQ, ID1, ISL2, GUCD1, PLCB4, CTNS, RBM48, SYF2, NXF1, CFAP263, TSHB, CFAP54, GPHA2, SURF4, NOL4L, SLC7A6,
TENT5D, RPS14, PLEKHS1, HAS2, ZNF35, SLCO4C1, CFAP161, ZC4H2, ST7, GSDMA, SMG9, LRP1B, SERTAD4, CTSW, UGT8, SLC44A2, CGAS, LYRM4, AK7, LY86, LRRC36, NSUN7, PHLPP1
